# cell cycle progression in G2 phase: arrested

Organism: Saccharomyces cerevisiae S288C
Source: Saccharomyces Genome Database phenotype annotations

Progression of cells through the G2 phase or second gap phase of the mitotic cell cycle, the interval between the completion of DNA synthesis and the beginning of mitosis.

Genes whose perturbation gives this phenotype (6):
- CDC27 (anaphase promoting complex subunit CDC27): conditional, classical genetics, elevated temperature (36°C) | alpha-factor block release, ~80% of cells exhibit a first cycle arrest in a G2-like state as large-budded cells; 97% arrest with PMID:8620535; conditional, classical genetics, elevated temperature (36°C) | alpha-factor block release, ~80% of cells exhibit a first cycle arrest in a G2-like state as large-budded cells; ~59% of cells a PMID:8620535; conditional, classical genetics, elevated temperature (36°C) | alpha-factor block release, ~80% of cells exhibit a first cycle arrest in a G2-like state as large-budded cells; ~75% of cells a PMID:8620535
- SFI1 (Sfi1p): repressible, classical genetics, large-budded cells with a single nucleus at the neck; 90% unable to assemble mitotic spindles and re PMID:10455233
- SWE1 (tyrosine protein kinase SWE1): overexpression, classical genetics, arrest as single, uninuclear cells with bud-like protrusion and 2C DNA content PMID:8253069
- MPS2 (Mps2p): conditional, homozygous diploid, elevated temperature (36°C), arrest as large-budded cells with a G2 DNA content PMID:1869587
- RPN12 (proteasome regulatory particle lid subunit RPN12): conditional, classical genetics, elevated temperature (37°C) PMID:1563492
- CDC16 (anaphase promoting complex subunit CDC16): conditional, classical genetics, elevated temperature (36°C) | alpha-factor block release, ~90% of cells exhibit a first cycle arrest in a G2-like state as large-budded cells with a short mit PMID:8620535
